Relations of Homo sapiens RAB2B in curated interaction databases, through Pathway Commons

RAB2B interacts with ADAMTSL4 (IntAct/BioGRID) [PMID 25416956]; APP (BioGRID) [PMID 21832049]; ATF2 (IntAct/BioGRID) [PMID 22304920]; ATP12A (IntAct/BioGRID) [PMID 28514442]; BAG3 (BioGRID) [PMID 23824909]; BAG6 (BioGRID) [PMID 30804014]; BAP1 (BioGRID) [PMID 35446349]; BCAS3 (IntAct/BioGRID) [PMID 28514442]; BCAS4 (BioGRID) [PMID 28514442]; BLZF1 (IntAct/BioGRID) [PMID 25416956, 32296183]; BRD2 (BioGRID) [PMID 30554943]; BTAF1 (BioGRID) [PMID 33961781]; CASP6 (IntAct) [PMID 32814053]; CDC34 (BioGRID) [PMID 29564676]; CHM (BioGRID) [PMID 33961781]; CHML (BioGRID) [PMID 33961781]; CLEC16A (BioGRID) [PMID 36538041]; CNPY3 (BioGRID) [PMID 36966971]; CRK (IntAct/BioGRID) [PMID 25814554]; DDX19B (IntAct/BioGRID) [PMID 28514442]; DMWD (IntAct/BioGRID) [PMID 28514442]; DSTYK (IntAct/BioGRID) [PMID 28514442]; ELAVL1 (BioGRID) [PMID 19322201]; FAM114A1 (IntAct/BioGRID) [PMID 25416956, 32296183, 33961781]; FAM114A2 (IntAct/BioGRID) [PMID 32296183].
RAB2B interacts with FGFR1 (BioGRID) [PMID 18022941]; FGFR3 (IntAct) [PMID 32814053]; FMN2 (IntAct/BioGRID) [PMID 28514442]; FNTA (BioGRID) [PMID 33961781]; GARIN1A (IntAct/BioGRID) [PMID 28514442, 32296183, 33961781]; GARIN4 (IntAct/BioGRID) [PMID 32296183]; GARIN6 (IntAct/BioGRID) [PMID 25416956, 32296183]; GDI1 (IntAct/BioGRID) [PMID 28514442, 33961781]; GDI2 (BioGRID) [PMID 33961781, 35271311]; GOLGA2 (IntAct/BioGRID) [PMID 25416956, 32296183]; GRIN2C (IntAct) [PMID 32814053]; GSN (IntAct) [PMID 32814053]; HIP1 (IntAct) [PMID 32814053]; ICA1 (IntAct/BioGRID) [PMID 25416956, 29892012]; INS (BioGRID) [PMID 32457219]; LAMP2 (IntAct) [PMID 32814053]; LDAF1 (BioGRID) [PMID 33961781]; MEOX2 (BioGRID) [PMID 32296183]; MTHFD2L (BioGRID) [PMID 33961781]; NOP2 (BioGRID) [PMID 34133714]; PARP1 (BioGRID) [PMID 35013556]; PGGT1B (BioGRID) [PMID 33961781]; PRUNE1 (IntAct/BioGRID) [PMID 28514442]; RAB14 (IntAct/BioGRID) [PMID 28514442]; RAB18 (IntAct/BioGRID) [PMID 28514442].
RAB2B interacts with RAB1A (IntAct/BioGRID) [PMID 28514442]; RAB1B (IntAct/BioGRID) [PMID 28514442]; RAB21 (IntAct/BioGRID) [PMID 28514442]; RAB2A (IntAct/BioGRID) [PMID 28514442, 33961781]; RAB4A (IntAct/BioGRID) [PMID 28514442]; RAB5A (IntAct/BioGRID) [PMID 28514442]; RAB5B (IntAct/BioGRID) [PMID 28514442]; RAB9A (IntAct/BioGRID) [PMID 28514442]; RABAC1 (BioGRID) [PMID 33961781]; RABGGTA (BioGRID) [PMID 33961781]; RAF1 (BioGRID) [PMID 36244648]; RAN (IntAct) [PMID 32814053]; REXO5 (IntAct/BioGRID) [PMID 28514442]; RIGI (BioGRID) [PMID 32513696]; RNF149 (BioGRID) [PMID 33961781]; SCARB2 (BioGRID) [PMID 33961781]; SGSM2 (BioGRID) [PMID 21808068]; SLC27A2 (BioGRID) [PMID 33961781]; SMAD1 (BIND/HPRD) [PMID 15761153]; SMAD4 (BIND/HPRD) [PMID 15761153]; SRSF11 (BioGRID) [PMID 34133714]; STAMBPL1 (IntAct/BioGRID) [PMID 32296183]; TBC1D4 (IntAct/BioGRID) [PMID 28514442]; TBX19 (IntAct/BioGRID) [PMID 32296183]; TMED10 (BioGRID) [PMID 35271311].
RAB2B interacts with TRIM67 (BioGRID) [PMID 36215168]; TTF2 (IntAct/BioGRID) [PMID 28514442]; TUBB8 (BioGRID) [PMID 33961781]; TXNDC11 (IntAct/BioGRID) [PMID 32296183]; UBA6 (IntAct/BioGRID) [PMID 28514442]; UBQLN1 (IntAct) [PMID 32814053]; UPF2 (BioGRID) [PMID 33961781]; VPS13C (BioGRID) [PMID 33961781]; VRTN (IntAct/BioGRID) [PMID 32296183]; YIPF5 (BioGRID) [PMID 35271311].